# DANG

Organism: Homo sapiens
Source: Harmonizome dataset CCLE Cell Line Gene CNV Profiles
Set type: cell line
Association: gene-cell line associations by copy number variation of gene across cell lines
Measurement: copy number variation by microarray

High copy number (850):
FLJ20518 ALDH1A1 MIR1322 ANXA1 RP1L1 GOLT1B INVS MIR598 SOX7 LDHB RERGL PIK3C2G PRSS55 MIR3974 MTMR9 PINX1 PYROXD1 SLC35G5 KCNJ8 C8orf74 GYS2 RECQL TMC1 SPX RBM28
MGC27345 IGFBP1 IGFBP3 DEFB134 NEIL2 DEFB135 CTSB DEFB136 GATA4 BLK FDFT1 AEBP2 MSRA NBEAL1 ABCC9 CMAS SMO TSPAN33 AHCYL2 LOC407835 TPI1P2 TNPO3 CENPO PTRHD1 ADCY3
PLCZ1 CAPZA3 FAM228A ITSN2 LINC00208 COBL ADAMTSL3 SLCO1A2 IAPP SLCO1B1 BAG4 TLE1 HYAL4 HYAL6P WASL NDUFA5 IQUB LMOD2 ASB15 TAS2R16 POT1 RNF133 RNF148 TDH SLC13A1
FAM167A-AS1 FAM167A LOC154872 GPR37 SLC9A9 LOC100130964 KLHL29 LOC392196 ZNF705D LSM1 TACC1 ST8SIA1 KLF9 SMC5 ENTREP1 SPAM1 TMEM229A C2CD5 USP17L7 USP17L2 STRIP2 FAM66D SLCO1B7 ATAD2B UBXN2A
MFSD2B WDCP FAM228B FKBP1B TP53I3 SF3B6 PFN4 NCOA1 PLEKHA5 PDE3A SLCO1B3 LOC100506393 SLCO1C1 SPATA31D4 SPATA31D1 SPATA31D3 SPATA31D5P FEZF1-AS1 FEZF1 PTPRZ1 AASS UNC5D ZBTB20 SELENOI DRC1
ADAM2 ADAM18 FAM86B1 LINC03042 FAM90A2P DDHD2 LETM2 PLPP5 NSD3 STAR ASH2L EIF4EBP1 DNAJC27 EFR3B HADHB HADHA ADGRF3 LRRN3 DNAJC27-AS1 SMKR1 LOC100133267 DEFB130A MIR511 GARIN1A LINC01000
ATP6V1F KCP LOC100130705 IRF5 OPN1SW CCDC136 CALU FLNC IMPDH1 PRRT4 GARIN1B METTL2B HILPDA KLHDC10 TMEM209 RNA5SP244 MIR183 MIR96 MIR182 UBE2H NRF1 DEFB1 MIR4659B MIR4659A GS1-24F4.2
XKR5 GPR85 SMIM30 MIR592 ZNF800 ARF5 PAX4 GCC1 FSCN3 LEP MIR129-1 MIR593 CADPS2 WNT16 TSPAN12 ING3 CPED1 FAM3C AGPAT5 GAREM2 SND1-IT1 LRRC4 ZNF277 TMEM168 IFRD1
LSMEM1 LOC645949 GOT1L1 ADRB3 DOCK4 PPP1R3A ETNK1 RASEF EIF3IP1 SAMTOR RFK RPSAP9 ZC3HC1 APOB MRC1 RHOB FAM218A TMEM192 TRIM60 TRIM61 SMIM31 MIR578 GK3 MSMO1 KCND2
ANP32B FOXB2 MIR3666 MDFIC ZNF703 BRF2 RAB11FIP1 GALNT12 ANKS6 PSAT1 UBQLN1 IDNK SOCS5 MIR548AU NMRK1 C9orf40 CARNMT1 SND1 PCA3 GDF7 LDAH OSTF1 APELA PRUNE2 RORB
VPS13A-AS1 TKTL2 NPY5R NPY1R TMA16 VPS13A GCNT1 HEMGN TRMO TDRD7 TMOD1 XPA NCBP1 FOXE1 TRIM14 NANS LOC286359 GNA14 FOXP2 CCDC71L ADGRA2 LOC728024 PLPBP ERLIN2 DLD
TMEM252 PABIR1 PRKACG FXN GJD4 TRPM6 NUTM2G LSM8 ANKRD7 SLC71A3P CTSV GAS2L1P2 PNPLA8 ANP32CP NAF1 KLHL2 CPE HS1BP3 LAMB1 LAMB4 FAM138A CCDC180 TSTD2 TBC1D2 NRP1
CORO2A FGFR1 TES OR5H6 TFEC SLC26A3 CBLL1 HBP1 HNRNPK MIR7-1 RMI1 QNG1 GKAP1 GRM8 ZNF510 FRMD3 SEPTIN7P9 MIR4683 FZD8 LINC02902 CDC14C PIK3CG PRKAR2B LOC441454 OR4F21
LOC100499484 SUGT1P4-STRA6LP-CCDC180 ITGB1 LINC00525 LINC00838 KIF5B LINC02903 HABP4 DNAJB9 THAP5 CEP78 OR5K1 GPR15 CLDND1 OR5K2 CPOX ST3GAL6-AS1 ZNF33A PUM2 LOC441455 PRXL2C CTTNBP2 CFTR OR5K4 OR5K3
CAV2 CAV1 ST7-OT3 ST7-AS2 WNT2 ASZ1 S1PR3 GABBR2 SLC28A3 ZNF782 LOC100132781 PKD1L1-AS1 OR5H2 SLC26A4-AS1 DUS4L BCAP29 SLC26A4 PGM5-AS1 COG5 GPR22 VWC2 MTRNR2L7 ZNF33BP1 ZNF248 HSD17B7P2
ZNF37A YME1L1 MASTL ACBD5 LRRC37A6P SECISBP2 CKS2 MIR3153 KLHL42 SPIN1 LOC286238 NXNL2 MIR4289 SHC3 TNS3 SPATA31C2 CDK20 SEMA4D LINC01501 DIRAS2 MIR4290 LOC286370 MIR3651 SNORA84 LINC00475
LOC100128076 ZNF367 CDC14B LOC158434 PCSK5 IARS1 SPTLC1 HSD17B3 SLC35D2 LOC100129055 UNQ6494 ZNF25 ST3GAL6 GADD45G ST7-OT4 ST7-AS1 CAPZA2 SUN3 HUS1 RAB18 C7orf57 UPP1 PTCHD3 ZPBP SPMIP7
CREM ANKRD26 PGM5 NOL8 ST7 CUL2 PKD1L1 OMD NFIL3 LOC100129316 MIR3910-2 MIR3910-1 AUH NTRK2 LINC00092 LOC158435 MARCHF1 TUT7 ISCA1 C9orf153 DCBLD2 LYZL2 MAP3K8 PARD3 MIR4670
TRMT10C PCNP C12orf71 MANSC4 REP15 MRPS35 PTHLH LINC00882 MIR604 FIGNL1 IKZF1 CCDC54 JCAD MTPAP ZBTB11-AS1 RPL24 ZBTB11 MED21 SOX5 KIF27 EPC1 PDCL3P4 ERCC6L2-AS1 CEP97 NXPE3
LOC100507346 LOC100128361 BICD2 ANKRD19P NTM IPPK ZNF438 LNP1 MET ZEB1-AS1 COL8A1 PTCHD3P1 LYZL1 CDC50CP MIR920 ABCA13 MIR938 DDC-AS1 NFKBIZ DDC LOC152225 ARHGAP12 TM7SF3 ROR2 ASPN
FGFR1OP2 INTS13 OGN GOLM1 MIR2278 TOMM70 ERCC6L2 LOC440173 LINC02872 GAS1 LOC494127 LOC100506834 ZNF484 MIR3074 MIR27B MIR24-1 MIR23B FGD3 ARB2BP NINJ1 SUSD3 CARD19 SENP7 WNK2 IMPG2
MKX XKR6 BMAL2 CTSL3P PPFIBP1 CTSL FBP1 FBP2 MIR4291 ZPLD1 TUSC7 MIR3921 PIP5K1B MIR4796 BHLHE41 ALCAM DAPK1 NAA35 NIT2 GTPBP8 LOC389765 RPL23AP53 TMEM45A FAM120AOS FAM120A2P
ECM2 ODAD2 IMMP2L TBC1D23 MPP7 CTSLP8 LOC392364 SPATA31E1 LINC00477 FANCC NUTM2F BAMBI LINC00837 ZNF169 BARX1 GRB10 PTPDC1 SMCO2 WAC-AS1 DUBR WAC SSPN ITPR2 CBLB FAM120A
ABI3BP MIR4446 SPICE1 SIDT1 RMP64 ZEB1 CFAP44-AS1 CFAP44 CIP2A NECTIN3-AS1 NECTIN3 STK38L CMSS1 FILIP1L ZBED2 PLCXD2 CD96 MIRLET7A1 MIRLET7F1 MIRLET7D LINC02603 C3orf52 MIR567 GCSAM MIR198
HHLA2 MYH15 FSTL1 RETNLB TRAT1 CSMD1 FNIP2 TAGLN3 TMPRSS7 ABHD10 SLC9C1 LINC00635 PHLDB2 NAA50 USF3 IFT57 DRD3 ZNF80 QTRT2 RASSF8-AS1 CD200R1L CD200R1 IGSF11-AS1 LRRC58 NR1I2
GSK3B ETFDH C4orf46 LOC100132077 DCHS2 LINC01205 SLC35A5 DPPA4 GPR156 B4GALT4 UPK1B SPMIP2 MIR3688-2 MIR3688-1 DZIP3 BTLA ATP6V1A RAPGEF2 CD200 GUCA1C PPID BOC LINC00636 PHF2 LMNTD1
ZDHHC23 CCDC191 CD47 AOPEP MIR568 CD86 RASSF8 TIGIT TEX55 CCDC80 FAM86B2 BBX CFAP91 COX17 POPDC2 PLA1A ARHGAP31 ADPRH ATG3 CD80 TIMMDC1 TMEM39A POGLUT1 LINC00488 C3orf85
DPPA2 SLC71A2 NDUFB4 HGD RABL3 CASR GTF2E1 ZBTB20-AS1 POLQ GRAMD1C SMIM22 ROGDI HCLS1 ILDR1 DTX3L MIX23 FAM162A WDR5B CSTA MIR4302 GLYR1 UBN1 GNAQ RXFP1 LINC02909
PARP14 PARP15 SLC49A4 LOC100129550 DNAAF8 SEPTIN12 ZNF500 SLC15A2 EAF2 ARGFX STXBP5L PARP9 KPNA1 HSPBAP1 SEC22A PDIA5 GAP43 ANKRD30A SEMA5B HACD2 MYLK-AS1 NUDT16L1 ADCY5 IQCB1 MGRN1
GOLGB1 LSAMP FBXO40 CENPP BCAT1 NAGPA-AS1 HAPSTR1 ANKS3 NAGPA MYLK CCNY CCDC14 ROPN1 TMEM186 ALG1 EEF2KMT C16orf89 NUP210P1 IRAG2 SVIL PMM2 CARHSP1 UMPS ETFRF1 DNAI7
MIR5002 FANCF MIR3134 TXNRD3 C3orf22 SEC14L5 MUC13 CHST13 UROC1 CFAP100 ZXDC KRAS SLC17A6 TJP2 ABAT ALG1L1P FAM86JP TMEM114 METTL22 MORC1 ALDH1L1-AS1 ALDH1L1 SLC41A3 KLF15 PPL
CCDC179 SVIP GAS2 HEMK2 ALDH1L1-AS2 USP16 CCT8 MAP3K7CL LTN1 RWDD2B SYK ITGB5 MIR548I1 CHCHD6 FAM90A10 PODXL2 ABTB1 TPRA1 MCM2 FAM90A7 PLXNA1 KALRN LYPD1 NR3C2 ZRANB3
TFG SEC61A1 LOC90246 ZC3H15 MIR5092 HEG1 SLC12A8 OSBPL11 MGLL USP7 ROPN1B LOC100507600 MCM6 LCT DARS1 CXCR4 IGSF11 PTPN5 GATA2 DNAJB8-AS1 DNAJB8 RAB3GAP1 MIR4486 MAP3K19 NAV2-AS4
RUVBL1 RPN1 LINC01565 ZNF148 SNX4 CSRP3 E2F8 NAV2-AS5 ZDHHC13 MRGPRX2 KBTBD12 TMEM86A CCDC74A UBXN4 MIR128-1 ADGRG7 EEFSEC LOC100126784 MIR4694 ACMSD CCNT2 CCNT2-AS1 ITGAV CLEC18B RAB6D

Low copy number (815):
DGCR8, C15orf62, STX2, NGFR, PPP1R14D, RAD51-AS1, RMDN3, RAD51, DNAJC17, ZFYVE19, GCHFR, LOC646938, PCDHGB1, PCDHGA12, PCDHGA5, PCDHGB2, PCDHGA11, PCDHGA2, PCDHGB4, PCDHGB5, PCDHGA10, PCDHGB7, PCDHGB6, PCDHGA4, PCDHGA9,
PCDHGB3, PCDHGA3, PCDHGA1, PCDHGA6, PCDHGA7, PCDHGA8, PCDHGC4, PCDHGC3, PCDHGC5, LINC00698, LINC01426, FAM149A, DUX4L4, CTRB2, C6orf163, APBB2, KIR3DL1, FRG2, CCDC6, STK3, IRF2, HLA-DOB, NMNAT2, HSP90AA6P, LOC100506122,
DKK4, VDAC3, CHRNA6, THAP1, MIR4469, POLB, KAT6A, AP3M2, AGTPBP1, IDO1, TCIM, GOLGA6L9, RPS17, PLCL1, KCNU1, CBR4, HPF1, ANXA10, SH3RF1, CASP3, PRIMPOL, ADAM29, SAP30, SCRG1, HMGB2,
GINS4, MIR486-1, NKX6-3, GOLGA7, RNF170, SMIM19, AADAT, IKBKB, TEK, POTEA, FNTA, HGSNAT, POMK, HOOK3, H2BC20P, PSG1, AK3, LOC389247, ING2, LINC01242, SFRP1, DDX60, KLK15, CENPU, CEP44,
MIR4276, CHRNB3, LINC00305, PLAT, TLL1, CLDN24, CLDN22, WWC2, CIBAR1P2, WWC2-AS2, CDKN2AIP, SAMD12, KHDRBS2, PSG7, PSG6, PSG11, MFAP3L, PSG10P, FGF7P3, CFAP97, DDX60L, NEK1, TRAPPC11, RWDD4, FRG1,
LINC01093, SLED1, MIR3945, LOC731424, FBXO8, HPGD, GLRA3, SLC20A2, MGST2, CTBP1, PDZD2, LOC100289650, SPCS3, LRP2BP, ANKRD37, SLC25A4, ASB5, SPATA4, TM2D2, HTRA4, ADAM32, GALNT7, LOC728175, UFSP2, CCDC110,
CFAP96, SNX25, HAND2-AS1, HAND2, PLEKHA2, CLCN3, PDLIM3, RRAGA, MIR31HG, WDR17, STOX2, ZXDB, SPIN2A, GPAT4, SCARNA8, VEGFC, DCLK2, RNF122, DUSP26, RPS6, PLIN2, RAB3C, MIR3152, MAK16, TTI2,
PPP2CB, PAGE3, MAGEH1, MIR4536-1, USP51, UBXN8, PAGE5, PAGE2, VCF2, GSR, RBPMS-AS1, AGA, HAUS6, ACSL1, TEX15, UBE2Q2P16, NRG1-IT3, TLR3, MIR3148, SARAF, LINC00589, MBOAT4, ZXDA, SPIN2B, FOXR2,
UBQLN2, PAGE2B, ALAS2, RBPMS, HELT, LEPROTL1, SMIM18, DENND4C, PURG, LOC284294, PRKCE, FOXD4, DUSP4, INTS9, EXTL3, MIR4288, MIR4287, ESCO2, PBK, LINC02209, DCTN6, ACER2, RUNX1, RRAGB, KLF8,
MTRNR2L10, SNORA11, PFKFB1, TRO, HSP90AA4P, MIR3622B, MIR3622A, CLU, FGL1, CNOT7, ZDHHC2, FGF20, ELP3, LRRC19, SPOCK3, MAGED2, ITIH6, GNL3L, PNOC, FZD3, MIR383, MIR876, ADAM9, IDO2, NAT2,
REXO6P, FAAH2, UQCRBP1, SPIN3, APEX2, DCTD, CHRNA2, CCDC25, TRIM35, PNMA2, VPS37A, PFKFB3, DEFA6, FBXO16, ADAMDEC1, POFUT3, C8orf48, WRN, TSR2, FGD1, ZNF395, GPM6A, IFNK, C9orf72, KIF13B,
MIR873, LZTS1, ATP6V1B2, INTS10, LPL, GTF2E2, NAT1, NKX3-1, STC1, PCM1, LZTS1-AS1, MIR3926-1, MIR3926-2, DSCAM, PDGFRL, SNAPC3, LONRF1, EPHX2, NKX2-6, NEFL, NEFM, ADAM7, LOC100128993, SH2D4A, MGC45800,
IFT74, PLAA, RBM10, NDUFB11, INE1, CDK16, USP11, UBA1, SSX5, WNK3, FAM120C, LOC286114, HMBOX1, BCL2, SLC18A1, ASAH1, SLC25A19, ANGPT2, CAAP1, MIR1305, MOB3B, EQTN, SCARA3, PTK2B, MRPS7,
LOC100287042, GGA3, GNRH1, MIF4GD, ADRA1A, PALLD, MIR3186, SNORA11C, ARAF, CFP, NUGGC, SSX3, SMC1A, RIBC1, HSD17B10, MIR98, HUWE1, MIRLET7F2, LOC440300, GOLGA2P7, CER1, KLKB1, FLJ38576, MIR4740, CYP4V2,
CASKIN2, TSEN54, TMEM94, MIR3678, LLGL2, ENPP6, ENTPD4, LINC01235, KCNIP4, ANK1, JADE3, RGN, LINC01545, PPP2R2A, MIR221, MIR222, KCTD9, CDCA2, NUP85, SUMO2, MIR636, JMJD6, SRSF2, METTL23, ST6GALNAC1,
ST6GALNAC2, PLPP6, ZNF157, ELK1, MIR4769, TIMP1, ZNF41, SYN1, ZNF182, PPP1R3B, MIR4660, ERI1, FAAP100, FTSJ1, SLC38A5, EBP, PORCN, TSPYL2, GPR173, LOC100507156, TNFRSF10A, R3HCC1, TNFRSF10A-DT, EBF2, DPYSL2,
XPO7, NPM2, FGF17, ARMC7, NT5C, DOK2, SFTPC, REEP4, LGI3, PHYHIP, POLR3D, MIR320A, PIWIL2, MTNR1A, TMEM105, LINC00482, ZDHHC21, LOC286059, MIR124-1HG, MIR597, MIR124-1, ZFP42, SORBS2, BAHCC1, GSPT2,
MAGED1, CDR2L, HID1, FDXR, GRIN2C, OTOP2, USH1G, KCTD2, MPDZ, ADAM5, PSIP1, MSR1, RP2, BNIP3L, ZNF674-AS1, ZNF674, SORBS3, C8orf58, PDLIM2, DOCK5, NAT9, CD300LF, MIR3615, NHERF1, BIN3-IT1,
RHBDF2, PRPSAP1, UBALD2, SNORD1C, SNORD1B, SNORD1A, SNHG16, CDC37L1, MYO5B, CLDN23, UXT, UXT-AS1, CXXC1P1, SPHK1, AANAT, ZMAT4, FSCN2, ACTG1, GAGE2B, GAGE5, GAGE2D, GAGE4, GAGE12F, GAGE2A, GAGE2E,
GAGE7, GAGE12J, GAGE12I, GAGE8, FOXP3, PPP1R3F, GAGE2C, GAGE13, TBC1D25, GAGE6, WDR13, RBM3, GAGE12C, CCDC22, GAGE12H, GAGE12B, GAGE12D, GAGE12E, GAGE12G, GAGE1, CACNA1F, GFRA2, SSX1, KDM5C, XAGE3,
XAGE5, SPANXN5, SSX7, CHMP7, TNFRSF10D, GLIS3-AS1, ADAM3A, FBF1, ADAMTSL1, CHMP6, JPT1, SLC16A5, HR, NUDT18, DMTN, F11, TRIML2, GRB2, RHOBTB2, BAIAP2-DT, TNFRSF10B, LOC254896, SSX8P, MRPL58, ATP5PD,
OTOP3, FADS6, SLC38A12, RECQL5, SMIM5, SYNGR2, TK1, AFMID, IL40, FOXJ1, SOCS3, TMEM235, BIRC5, CHST7, EIF4A3, CBX4, CCDC40, RAB37, TTC39B, MXRA7, CYGB, PRCD, ZNG1A, KCNJ2-AS1, LOC389705,
UBE2O, MIR4739, ENPP7, ERLN, TRIM47, GATA1, TIMM17B, MAGIX, WAS, SUV39H1, ERAS, PRICKLE3, PQBP1, WDR45, PLP2, PIM2, SLC35A2, CCNB3, SYP, GLOD5, PCSK1N, GPKOW, IQSEC2, FAM86B3P, MIR500A,
MIR502, MIR660, MIR501, MIR188, MIR362, MIR500B, MIR532, TRIM65, MRPL38, LOC339975, NEIL3, ZACN, PPP4R3C, GALR2, CDK3, EVPL, FHIP2B, TASL, EXOC7, TRIML1, LINC00954, TTC32, LINC00583, FLJ45079, ENGASE,
F11-AS1, OR52N1, OR52N5, H3-3B, RNF157-AS1, RNF157, TMC8, TMC6, TNRC6C, KRABD4, SGSH, RDH14, GAA, CARD14, CBX8, EGR3, PRAG1, BMP1, KCNJ2, KCNJ16, CCDC137, TSPAN10, PDE6G, OXLD1, ZNF81,
NPLOC4, TEPSIN, NDUFAF8, SAP30BP, MIR657, MIR338, MIR3065, MIR1250, FSTL5, AKAP4, CCDC120, PRAF2, HDAC6, KCND1, TFE3, GRIPAP1, OTUD5, SPATA6L, UNC13D, TYRP1, KCNB2, DCAF8L1, MAGEB10, TEN1-CDK3, ACOX1,
TEN1, GPRC5C, CD300A, SOX9, PPP3CC, MCPH1, LOC100287015, GEN1, BMP15, NUDT11, DGKK, CCDC171, NDP, RAD51AP2, MIR4738, MIR4730, ENDOV, UNK, SNHG20, SLC9A7, FUNDC1, NCK2, MSGN1, NT5C1B, NT5C1B-RDH14,
SLC26A11, CBX2, DEFA5, SCARNA16, MTUS1, TRMT9B, QRICH2, LGALS3BP, CANT1, C1QTNF1, C1QTNF1-AS1, MFHAS1, MFSD11, ARL16, CEP131, TUSC1, PVALEF, WBP2, PAGE1, USP27X-DT, USP27X, PAGE4, OSR1, MIR4757, CD300LB,
MAGEB1, MAGEB3, MAGEB2, MAGEB4, SRP68, GK, TAB3, SAXO1, TIMP2, CEP295NL, LOC100507351, LOC257396, MOCS2, SLC7A2, NUDT10, PPP1R2C, SMC6, MYO15B, NPTX1, GALK1, LOC100294362, TNKS, BTBD17, GPR142, DIPK2B,
DNAI2, SSTR2, SLC39A14, DEFA3, PUM3, KCNV2, VLDLR, PHF8, LOXL2, MID1IP1, LOC157273, COG1, VCF1, LOC100506422, FTHL17, DCAF8L2, VLDLR-AS1, NR0B1, GCGR, P4HB, PPP1R27, MCRIP1, SLC25A10, MRPL12, HGS,
USP36, PGS1, CXorf38, ATP6AP2, MED14, MPC1L, NYX, MAOA, MAOB, VSNL1, ITGB4, SLC24A2, KIF19, MGC16275, RPL38, SLC38A10, SCARA5, LINGO2, LURAP1L, CPSF4L, MTNAP1, DEFA4, LINC00511, ALYREF, ARHGDIA,
ANAPC11, CD300LD, CD300LD-AS1, STMN4, DDX3X, DOCK8-AS1, BIN3, ADAM28, MYCNOS, MYCN, PEBP4, SLC1A1, RPGR, MAFG, SIRT7, PYCR1, MAFG-AS1, NPB, PCYT2, MYADML2, GPR34, MIR4316, ATG10, LOC100132831, GPR82,
CYRIA, DUSP21, DMAC1, CCAR2, TTYH2, TNFRSF10C, CNTLN, FAM47A, TSPAN7, OTC, CDC42EP4, LOC400620, FAM47B, WDR35, NOTUM
